GO term: RNA 2'-phosphatase activity
Species: Mus musculus
Database: Gene Ontology annotations
Description: Catalysis of the reaction: H2O + a 3'-end 2'-phospho-ribonucleotide-RNA = a 3'-end ribonucleotide-RNA + phosphate.
Identifier: GO:0160273
Synonyms: Ribonucleic acid 2'-phosphatase activity; RNA 2'-Pase activity
Parent terms: is a phosphatase activity; is a catalytic activity, acting on RNA
Aspect: molecular function
Evidence codes: IDA direct assay; IEA electronic annotation; ISO sequence orthology

Genes annotated directly (1):
- Angel2 (angel homolog 2): enables, IDA PMID:36180430; IEA; ISO
